# cardiolipin phospholipase D activity

Organism: Danio rerio
Source: Gene Ontology annotations
Aspect: molecular function
Evidence codes: IBA biological aspect of ancestor; IEA electronic annotation; ISS sequence or structural similarity

Catalysis of the reaction: a cardiolipin + H2O = a 1,2-diacyl-sn-glycero-3-phospho-(1'-sn-glycerol) + a 1,2-diacyl-sn-glycero-3-phosphate + H(+).

Genes annotated directly (1):
- pld6 (phospholipase D family, member 6): enables, ISS; IBA; IEA

Identifier: GO:0035755
Parent terms: is a D-type glycerophospholipase activity
